muscle cell of abdominal 3 ventral longitudinal muscle 1
Drosophila melanogaster, FlyBase phenotype annotations (phenotypic class, or the anatomical structure affected)

Any muscle cell (FBbt:00005074) that is part of some abdominal 3 ventral longitudinal muscle 1 (FBbt:00058571).

Identifier: FBbt:00000757
Synonyms: A3 VL1 cell
Parent terms: is a muscle cell of A1-7 ventral longitudinal muscle 1; is a abdominal 3 ventral longitudinal muscle cell; part of abdominal 3 ventral longitudinal muscle 1

Genes whose perturbation gives this phenotype (3):
- numb (numb): numb<1> PMID:8426233
- mys (myospheroid): mys<11> PMID:8026331
- if (inflated): if<B4> PMID:8026331
